Gene set: KCL-22
Species: Homo sapiens
Database: Harmonizome dataset COSMIC Cell Line Gene CNV Profiles
Description: A Philadelphia chromosome-positive cell line established from peripheral blood of a patient with chronic myelogenous leukemia in blast crisis. (BRENDA Tissue and Enzyme Source Ontology, BTO_0004137)
Set type: cell line
Association: gene-cell line associations by copy number variation of gene across cell lines
Measurement: copy number variation by microarray

Low copy number (1):
- ANKRD11 (ankyrin repeat domain 11)
